Compound: TEZAMPANEL
Species: Homo sapiens
Database: DGIdb

Targets (9):
- GRIA1 (glutamate ionotropic receptor AMPA type subunit 1): inhibitor; ChEMBL, TdgClinicalTrial
- GRIA2 (glutamate ionotropic receptor AMPA type subunit 2): inhibitor; ChEMBL, TdgClinicalTrial
- GRIA3 (glutamate ionotropic receptor AMPA type subunit 3): inhibitor; ChEMBL, TdgClinicalTrial
- GRIA4 (glutamate ionotropic receptor AMPA type subunit 4): inhibitor; ChEMBL, TdgClinicalTrial
- GRIK1 (glutamate ionotropic receptor kainate type subunit 1): inhibitor; ChEMBL, TTD, TdgClinicalTrial
- GRIK2 (glutamate ionotropic receptor kainate type subunit 2): inhibitor; ChEMBL, TdgClinicalTrial
- GRIK3 (glutamate ionotropic receptor kainate type subunit 3): inhibitor; ChEMBL, TdgClinicalTrial
- GRIK4 (glutamate ionotropic receptor kainate type subunit 4): inhibitor; ChEMBL, TdgClinicalTrial
- GRIK5 (glutamate ionotropic receptor kainate type subunit 5): inhibitor; ChEMBL, TdgClinicalTrial
